GPBP1L1 (GC-rich promoter binding protein 1 like 1)
Homo sapiens, ChEA3 tissue library, liver

Content: genes co-expressed with the factor in samples of this tissue

Co-expressed genes (300):
ITCH, MBTD1, IKZF5, MTMR4, DCUN1D4, TRPM7, MTMR10, LIG4, DDI2, AGO4, PPP4R3B, UBR2, RBL2, CEP120, TMEM131L, FAM111A, PUM2, BICRAL, SMAD4, KLHDC10, SETDB2, TIA1, TAB2, SATB1, GEN1,
ERI2, RNF38, ZNF224, CREBRF, TAPT1, CLK4, NBR1, PIK3R1, VWA8, ENTPD5, KLF3, OGA, SP3, APOL6, ZNF24, RP11-359I18.1, RAPH1, ZNF700, AFF1, YTHDC2, CCNT2, AP1G1, GNE, TRANK1, ZNF33B,
PALMD, CEPT1, CEP43, PCMTD2, MPDZ, ZBTB33, KPNA1, FOXN2, ZNF510, PER3, TOMM70, SNX1, MTTP, DTX3L, GRAMD1C, USPL1, MFSD8, PDE8A, BIRC2, MARF1, TSTD2, MIA2, KLHL24, ZNF75D, UBR3,
RNASE13, STAT2, MYORG, PBLD, DCAF5, TBCEL, RAP2C, LARP4, FAN1, SLC35D1, DOP1A, KRIT1, PTPRJ, NHLRC3, MORC3, CELF1, ERCC5, RMND5A, ZKSCAN1, CGGBP1, TESK2, FMO4, PPP3R1, WDR11, PPP4R3A,
TTC17, FHIP2A, FTOP1, PI4K2B, BSDC1, N4BP2L2, NNT, TRIM66, MEF2A, KLKB1, TPP2, ZBTB5, CLCN5, DBT, PARP14, MMUT, MYO1B, GOLGA8N, TUT7, MAP3K2, ZFP1, AFM, KAT2B, CLPX, ATP11C,
AFTPH, HSD17B4, GCFC2, PPP1R3B, NAPEPLD, GHR, GOLGA6A, ALS2, WDR59, C2CD5, USP47, NR1D2, ADH6, SMARCA2, REV1, AQP9, ADIPOR2, EFCAB14, TENM1, PARP9, MON2, CYP4V2, CYP4F3, ATG14, SF3B1,
ALDH5A1, ACADSB, ZKSCAN8, IPO8, WWP1, DMGDH, EPS15, TENT2, GYS2, FMR1, TMT1A, MLLT10, PSD3, FMO3, PPARA, MYSM1, ACOX2, CMTR2, PDE3B, MALT1, XRN1, PAN2, MSL2, NR2C1, MTCYBP21,
PPM1A, NUGGC, EHHADH, DENND11, ZBTB44, FNIP2, CLK1, SEPSECS, PDIK1L, WDR33, SLAIN2, ZNF33A, CTSO, RELCH, SPG11, FRRS1, FGD4, GPBP1, TNFSF10, EPB41L5, FAXDC2, NAT1, ERBIN, SCYL2, SLC25A27,
MTND5P1, RP4-682C21.2, ACBD5, A1CF, RCOR3, NR2C2, ACSM2A, ATOSA, FAM8A1, SECISBP2L, UBAP1L, DCAF8, ZNF776, PTAR1, MASP1, PKN2, PRKAB2, ADH1B, KANSL1L, RC3H1, SNX14, HDAC6, HEATR5B, SORL1, CDC14B,
NCOA2, ACOX1, ATL2, SLC38A4, DYRK1A, TDRD6, LGR4, ZC3H7A, RNF146, WDR48, ZC3H11A, ABAT, DCAF11, IMPA1, LRRC3, PNISR, GGCX, SENP6, CGNL1, TAB3, HABP2, SYNRG, FAM76B, DMD, TUBE1,
MTND4P20, DNAJC16, CEP95, NADK2, N4BP1, XDH, ZDHHC17, MED13, TRAPPC8, RPP14, STAM2, ABHD18, ATG2B, B4GALNT2, SORBS1, URI1, NR3C2, LMBRD2, XAF1, ZNF780B, MKLN1, ABCA6, PHLPP1, ELP2, KLF12,
FBXO11, IQGAP2, PHAF1, CNOT6L, UGP2, DDX6, ICE2, UBE4A, FYB2, NHLRC2, DMTF1, USF3, PAXBP1, PDS5A, GAB1, UTS2B, PJA2, ZNF326, ZNF329, ATXN7, CTD-2651B20.4, DMXL1, ABCD3, PAH, FBXL4
